# abnormal nervous system morphology

Organism: Mus musculus (genes given as human orthologs)
Source: Harmonizome dataset MPO Gene-Phenotype Associations
Set type: phenotype
Association: gene-phenotype associations from phenotyping studies of knockout mice
Measurement: association by various assays depending on phenotype

any structural anomaly of the extensive, intricate network of electochemical structures in the body that is comprised of the brain, spinal cord, nerves, ganglia and parts of the receptor organs that receive and interpret stimuli and transmit impulses to effector organs to control body functions (Mammalian Phenotype Ontology, MP_0003632)

Genes (1941):
PER2 ZNF24 DPYSL4 CLP1 ATM DHH MED12 FLNB SMOC1 NAGLU TNR NRCAM EGR1 RER1 PPT1 NHLRC1 SLITRK5 CRPPA DNAJC5 CLCN3 TDRD7 TBX19 MTF2 CTNNA2 HIPK1
FN1 CRIPTO GCLM ZNF423 IL4R IL6ST SHH LMNB1 DOK7 MTOR FGF17 EFHC1 PROX1 PPARGC1A PLCB4 NKX2-2 VAX2 SLC8A3 TIAM1 DCR ROR1 PFKL TRPC2 NGF ABCA2
THRA SKI MCOLN1 ABCD1 HEYL CNGB1 ATP7A UCN CYS1 NENF FLI1 CACNA1S UCP2 EGR2 RELA PAX5 PROK2 BAD SLC17A6 MIB2 APH1A EGFLAM ADAM17 TYROBP GDF15
DMRT3 CTF1 PITX1 NR1D1 RUNX3 TRAM2 PHACTR4 RTN4R ATXN2 ASPM PITX3 RAX YY1 AMBRA1 HESX1 ZDHHC17 TFB1M DRAXIN SERPINE2 PANK2 SLC2A8 ABI1 PDCD1 LIPA FARP2
KL SLC25A12 KCNMA1 MARCKS TGFB2 TRH CANX FEN1 TRIM71 HLTF MUSK BACE1 GPR6 SSTR2 ERCC8 FOXC2 SUZ12 PDE11A PAX8 CXCL12 LEF1 GSX2 STAM ATP8A2 CAPRIN1
PDGFC FBN1 MDM4 KCNA5 BRAF MGRN1 LRTOMT ITGA5 NUP50 HHEX KIF3A DRD2 DSCAM LRSAM1 PPP3CA DYNC2LI1 LHX6 SNTA1 CHST14 WNT4 SDCCAG8 DGKB ASCL1 PLPP3 CNGB3
LBX1 CEP290 NCOA6 RFX4 PLOD3 TBCE TMED2 RHO FZD3 SOX2 SLC19A2 PRPH2 COL2A1 SLC18A2 SALL3 SEMA3A ARHGAP33 FOXG1 NR3C1 TLX2 HOXC10 TXNRD1 RALA PRDM16 NKX6-2
PTPN13 NPTX2 GRID1 NDEL1 ID2 NPHP3 KMT2B POU4F3 REV3L COL4A1 OSM TRPM6 SLC5A7 FZR1 ARL3 ERP44 CSF1 MCOLN3 FURIN LRAT CTSD AGRN PDE6G IRX5 RDH10
MTHFD1 VLDLR UNC13A ACVRL1 SPTA1 RAD17 BBS12 SIX1 EIF4E2 SGCE FEZF2 SORT1 EPHA2 OPHN1 CLSTN3 SCARB2 ERBB4 TBATA GADD45A TTBK2 SPINT2 SNCG ATG4B SOX11 TCF7L1
MIB1 TBXT DRD1 TRIO IFT38 FREM1 FBLN1 USH2A TRAF6 KCNN2 ATCAY PCSK5 SNPH OXTR SMG1 ARID3B MMP9 PMM2 FAT3 DVL2 HOXD1 GLRB CHRNE TINF2 MESP2
MRTFB SPAST CCR10 MNX1 NKX2-8 PLXNC1 ASPA ETV1 RPS7 FRS2 LEPR DKK1 CLN5 CD40LG CADPS GCDH GUCA1A ATXN7 MLST8 LRP5 BAX SLC12A7 DISC1 ACTL6B MAGED1
MMP12 CNTNAP2 SRD5A3 FDFT1 ARPC3 TRAF4 PALB2 PAK1IP1 PI4K2A STAMBP CRX RORB DYNC2H1 NOS3 SP2 UHRF1 NF1 GPR161 CDK5 BBIP1 SSBP3 RBM12 MBD1 ISL1 ELOA
ERCC2 FGF2 SLC30A3 EEF1A2 MBD4 SORL1 DHCR7 KIF2A ARX ALPL TYR VANGL1 SRR NCOR2 CADM1 MAN2C1 ARCN1 NRP2 HMX1 ARAP3 ATP1A3 ZIC1 AP3M2 MAPK10 TLX3
HDAC4 CLN8 AIFM1 RS1 CYCS CLN3 MEGF10 CNTNAP4 EHMT1 LMNB2 FBXW7 MYH9 SLC23A2 ATP1A2 SEMA4A TTL NRG1 MDFI HOMER1 HSD11B1 FOLR1 EPHA4 LOC102723475 EDA ROM1
UTP14C POGLUT1 SLC1A3 APP CACNA1F PTF1A OPA3 CHRNG SUFU ERCC6 CNGA2 GABRB3 PAPPA2 HOXB1 ATXN1L TCOF1 INSM1 PKD1 LCA5 TEAD1 TK2 LHX4 CISD2 PEX7 GBA1
PIK3CA CLCN2 PYGO2 BID ENTPD1 NPC1 DLGAP3 GM2A GATAD2A HEXB DGCR8 MMP24 SEMA3B SETD2 KIF5C KIF1A ADNP S1PR1 EDNRB PRSS56 SCN1A KIT DLC1 DLL1 SPTBN4
SEMA7A ZIC3 LMTK1 SYK MARK2 TNFRSF1A GTF2I MAGI2 MNS1 CST3 CEP41 CHRNB2 MT-ND6 IDE SOX1 LRP6 LHFPL5 CEND1 CC2D1A EVX1 AIPL1 KIF7 LRRK2 CDON FASLG
TEAD2 PEPD ATF2 CDH23 GBE1 GRN NR5A1 ATF5 CHRNA7 PATZ1 MDK UNC5C PEA15 ATP7B LAMB2 IDS MEGF8 HTR3A ELMOD1 PTPN9 HLA-DOA EPS8 SCYL1 KCNA1 EMX2
ARID1A NPR2 PCLO DAB1 RBP1 ARHGEF6 NDUFS4 CASP6 CHM LHX3 RDH12 HOXD10 NRN1 SLC9A1 DTNA MAL GJB6 BRD2 CSNK2A1 IL4 RAPGEF2 EFNB3 HS2ST1 IFT25 MAG
CCL22 TASP1 HOXB8 GTF2IRD1 BCL2L2 OLIG1 GRIN2B SLC18A3 PROM1 B9D1 RTEL1 DSCAML1 HTRA2 STMN1 EPHB1 PSEN1 CHD7 GRIP1 XRCC2 COMMD3-BMI1 ELP1 CLIP2 SPP1 PEX1 PDE6C
SERPINF1 OPN4 TKT COQ9 GABRA5 POLG FOXP4 FGFR1 USH1C SFRP2 LMO7 WWOX CNTN6 GABBR2 GAL3ST1 DLX2 NOTO RRM2B SLC39A4 CSHL1 NPPC NAPA DCTN5 SH3TC2 AKAP12
CNTN2 QKI VPS54 FOXJ1 PDS5A CYP11A1 MPV17 TNFRSF1B SUMF1 NRTN PROP1 SMAD2 LIF TANC1 NFKB1 GFAP FOXN4 PFN2 NHLH2 GRID2 UCHL3 DNASE1L2 EPHA8 GDF11 IGHMBP2
NR2F1 TGFB1 SPTAN1 HSD17B2 PTPRZ1 MYO7A BCL2L11 FKBP1A OCLN CNOT9 INKA1 RPS6KA5 ITGB8 CASP8 UNC13B OLIG3 VANGL2 PKHD1 LGI4 HES5 POLB ROBO1 ADCYAP1 HOXB3 ECEL1
ASTN1 MET FMR1 NOTCH1 BASP1 DPYSL5 SULF2 EDN3 GDF6 DNM1L IL1RAPL1 HAPLN2 MAPT HTT ZIC4 NFIA CAMK1G NAT1 VCP CCKAR KRT1 NAV2 IFT122 MYO15A SRRM4
USP18 FIGN NR4A3 CITED2 PREX2 ALX3 CLCN6 CPEB3 IRX6 GPR143 MAVS OTULIN MECP2 VSX1 FEV ANK3 ADRB2 SHB RTN4 CRYBB2 HECTD1 CLN6 LHX5 ADAMTS20 EGLN3
MEIS1 APOB CACNB4 KIF1B EN1 SEMA6B STX1A LTBP1 RYBP UBB AARS1 VEGFA NCKIPSD TLR4 TLR2 PDS5B VAX1 POMK PALLD MYH10 BMP7 CENPA STXBP1 MFSD8 CYP11B2
DNM2 ROBO3 PCDH15 INPP4A KIF26A CAV1 LYNX1 RAPGEF1 ARL13B GRIA2 USP14 PDE6A CTBP2 PCDH17 EP400 NEK1 WNK1 SOD1 HSF2 PPT2 HUS1 TUBB3 CCDC88A COQ7 TNFRSF21
SYN3 SELENBP1 SIX3 OGG1 SHANK3 PRDM8 GABRA1 BMP4 BRD1 GNAT1 NEUROD2 NUAK2 BARHL1 TTC8 NEUROD4 TGIF1 NCAM1 MARVELD2 EIF2B5 CC2D2A MADD HSF1 CLIC5 DNAAF2 TENM3
LIMK1 MYO3A PRKAB1 HYOU1 B3GNT2 ERC2 LRRTM4 FREM2 P2RY2 CARD10 CHRNB1 PEX5 NINJ1 GHR RDX AGO2 L1CAM POR ATG5 PLXNA3 GCM1 GDPD5 ZNRF3 CLDN19 ADGRV1
HOXD3 NRDC LGALS1 PRPH SYNE1 OTOP1 LATS2 KLF7 SMURF2 NEFM HIF1A DNMT3B ATR DMRTA2 ALCAM ESR2 G6PD POU1F1 SLC4A7 HES1 PLXNB2 SQSTM1 WASF1 JMJD6 YAP1
CDKN1B MPZ KIDINS220 ACP2 CD47 KIF20B ECE1 NES HSPA4 EPS8L2 WDPCP SERP1 SP8 FEZF1 STIP1 FGFR3 GDNF LFNG MAP3K7 RGMA FGF22 TENM2 AP3D1 TCTN1 EIF4EBP2
MARCHF7 HIC1 CPT1C COLQ RAD54L2 CHMP5 NEUROD1 AVP C1QTNF5 CYP26A1 LAMA1 GIT2 ARHGEF5 POU3F1 DPCD GALC FGF10 XPNPEP1 GRIN3A LAMC1 PDZD7 CREBBP EPB41L3 WASL ASAH1
HFE GRB2 GNG2 PCMT1 CDKN2D HDC PFDN5 REEP1 SPARCL1 LMNA SIRT1 TPX2 DLX5 CELSR3 CREB1 SORCS1 UNC5A HOXA2 WASF2 TDP1 HSPA5 MED31 HIPK2 CASP9 SOWAHB
CCR6 CRMP1 ZDHHC15 AR PTCH1 LIAS CTNND1 EP300 MSX2 KAT6A RPGRIP1 SHC2 DAGLA HPCA KIF5A NUMB COL10A1 NCOA1 LHX2 MANBA GNAS STRAP SMO SMAD5 AFG3L2
PRKN POLG2 SLC2A1 AXIN2 CDKN1A POFUT1 MYO5A NUP133 CECR2 CLIP3 FSCN2 SLC17A8 SLITRK6 TGFBR1 TCTN2 GAN PSAP DAGLB E2F5 TGFB3 HDAC2 LASP1 C2CD3 SPI1 SERPINH1
PROKR2 FOXF2 BAG6 CKB UCHL5 HOXB13 SS18L1 LYST ARSA ARHGEF15 CSK POU3F3 NIPBL IL17RD DDX11 HIRA DDIT3 TUBB2B TMEM231 LDB1 LIFR DVL3 STRA6 DUSP3 SS18
ABHD12 ELOVL4 PPARD ABCB1 PIGA PGAP1 DCTN1 SLC12A2 RXRG DFFA RGS2 ETV5 DYRK1A SNCA CACNG8 F2R EBF2 SHISA2 DST LRP8 SPRY2 MAGOH NDRG1 KDM2B NCKAP1
RELN ASIC3 EPHA5 C1QA GLRA1 LPCAT1 HELT KDM8 GATA4 LMO2 LDLR UTRN CRB2 SUN1 RPGR ZBTB20 MEN1 FABP7 HMGA2 TUB UNC5B CAMK2A MSX1 BHLHE22 CUX2
ISL2 TCF7L2 MAP3K4 ITPR1 GALR2 MERTK TFAM PROS1 CERS2 NPY2R RPL24 LAMA4 PRL VSX2 CABLES1 JAG2 NOS1 IRS2 DLG4 JARID2 NFIX PRX EGFR BCAR3 LARGE1
ESR1 ID4 RAF1 EFNA5 FOXB1 RRN3 CTNNB1 PHYH HPN GLDC FIG4 PRMT3 SC5D CORO1C SOS1 RND3 KAT6B CDKN1C PIGN MBP POU3F2 RAD9B AGT SLC6A5 KIF3B
FSHR RERE GLB1 KDM6A CLCN1 REST NEUROG1 PHEX TSHZ1 POMGNT1 TSPAN2 DISP1 SDHD SLC25A19 YWHAE AHI1 TFRC HRK RDH13 AMOT UBE4B GNAQ PLAUR APOE PNPLA6
KLHL1 TLE5 STIL CDK4 TMEM67 BARHL2 ARSG ATP2B2 TECTA TBX6 CACNA1C NEDD4 IGF2BP1 ARL6 VIM RD3 RPGRIP1L YBX1 DNMT1 HAND1 PARD3 TP53BP2 TAMALIN AIRE KRAS
MSRB3 ARSB JUN UBR5 VCAN PAX3 OR10A2 KISS1R KLK8 ADCY3 MED24 PDPK1 CHRNA10 GNPTAB PFDN1 FUT9 HPRT1 BBS2 BRCA2 SPR IL34 PPP1R9B APC2 PAK2 SMARCA1
PLA2G6 TG TFAP2E STX1B ARFGEF2 ANK2 RAPSN NGFR LPAR1 GHRHR KAT2A TRAK1 MYD88 ENPP2 GRHL3 SRGAP3 WNT1 IFT57 STK38L SATB1 RPL38 TCF12 NRARP SLC4A10 NFE2L2
NTRK3 BMPR1B USH1G MIR96 DYNC1H1 MBD5 ATOX1 OTP BCOR SOX10 CLDN11 NOG CRH TPBG MT3 FAT1 SKOR2 OR51E2 MYC PLXNA4 CERS6 TRIM32 HHAT FOS SLC17A5
ACTG1 SYNGAP1 NGEF CLEC1B HLX MAN2B1 MBOAT7 SMN1 SHANK1 NRL SAG KMT2A KCND2 CYFIP2 CTSF ENPP1 ABI2 TBR1 BTAF1 GRK1 NPAS4 MMUT ATXN1 CTNNBIP1 BBS1
GLRX3 TRIM45 ALKBH1 IGF1 STON2 SFRP1 ATOH1 NBEA WHRN INS AMT BSN EFNA2 MRGPRD PEX13 GJA1 FOLH1 EDARADD BBS4 CIT NFIB CNTNAP1 LTN1 NME5 NCAM2
SCG5 BMPER PAX2 FBXO45 NTRK2 HOXA3 PTHLH CERS1 NPM1 STXBP3 GLDN FFAR3 RIMS1 GNB1 DLG3 DUOX2 DNAI1 RORA RBL1 TOM1L2 TBX18 NCOR1 CLCF1 PTPRS CR1L
NR2E1 SCN2A DLX6 MCF2 PRKCQ COL18A1 EBF3 TBC1D32 CHRNA6 EPCAM IFT140 PRNP ADAMTS4 ERBIN PURA SREBF2 TNF BHLHE23 GPR17 SCRIB SNX13 TMEM176B DLG2 VAMP7 ATAT1
LBR LMX1A ADD1 TDG EFNA3 GABBR1 MAFB SESTD1 ULK4 ANKRD17 MID1 DPYSL2 SIX6 XRCC6 SNAP25 ANK1 PLP1 SMPD3 HR OR10A5 PHOX2B COL11A1 CLDN9 SLC40A1 ATP2C1
TMC1 PTBP2 KLC1 EPB41L5 ITSN1 DAG1 NDP PEX11B MCPH1 CELSR1 FUZ CDK5R1 APAF1 SSTR1 UCHL1 CRLF1 CD86 TFAP2D REN SPG7 SBF2 PTPN12 B4GALT1 GIGYF2 DNER
SLC12A6 MFRP ZIC2 KIF14 GFRA3 COL4A2 REG1B MECOM RC3H1 KDM6B FST TMPRSS3 CD200 MYCN BCL10 LUZP1 TP73 SLC6A15 HAP1 XK CDKN2A KHDRBS2 VPS13A EFNB2 CACNB3
CCL13 SPTB LILRB3 PEX2 PITX2 MMP14 SMARCA4 RBL2 GRIN1 ZEB1 DNAAF4 GRIA1 RNF111 ARNT2 UNCX NHERF1 NDST1 FKBP8 CLRN1 SPAG6 PTPRC RLBP1 TP53 GPM6A STAU1
NR2E3 RTP1 IGF1R WNT3A HSD17B4 AGA SCN8A PSAT1 FZD4 CFL1 SLC29A4 NPC2 MED23 TPP1 GBX2 CHP1 PHOX2A SPEF2 NOS2 SMAD1 PHGDH ATOH7 BRD7 SCN1B CRTAC1
GMFB SP4 FSTL1 LAMA2 TPST2 GPR37 LRPAP1 MTHFD1L LGI1 GNAT2 ALDH1A2 CCDC160 SLC6A4 HOXA1 COMMD1 GFRA1 BCL2 ARL4D LRRTM1 GLMN KITLG SIM1 GFI1 VAMP2 MAP6
ZDHHC13 SHROOM3 HSPD1 PTPN6 KLF3 ADGRA2 SLC26A4 GPM6B GUCY2D PTEN KIF19 IL18 NCSTN WDR47 MITF AXIN1 CX3CR1 IDUA SOSTDC1 HYDIN ADIPOR2 TBX1 TSKU LATS1 ETV4
SPTBN2 PAK4 EHMT2 ABCA4 TMIE GPHN CHRNA9 SLC6A3 RP1L1 NXNL2 CXCR2 FERD3L ITPK1 TUBA1A MGAT5B HHIP DCLK1 NEUROG2 PAH CCR2 FGFRL1 FGF20 DCHS1 TRIB2 PLK4
TRPC3 ANXA1 TRIM28 NME1 GABRG2 ERBB2 DNM1 ZEB2 GJA10 TSHR ARHGAP32 IFT54 CNP GUCY1A1 NF2 GSX1 LAMA5 SYTL4 OAT CHL1 DDR2 POU4F2 SLC4A3 RBP3 TXN2
TWIST1 HERC1 GAS1 HDAC8 MKKS DPH1 CACNG2 GAD1 CAMK4 XIST ZNF148 SLC12A5 PTK7 GLI2 GAP43 CLCN7 GNGT1 CHTOP PIN1 LHX1 MCM2 OTC CSPG4 STRBP LRP4
ZBTB18 FBXW8 NDE1 NKX2-1 ENG TWSG1 NTN1 HOXA10 NSDHL NTF3 HGS GARS1 ISLR2 PDE6B GABRB2 STUB1 MED1 SALL2 PSTPIP2 IREB2 AADAT FGFR2 GFRA2 OMP KCNJ10
VCL KIF27 OTX2 NTF4 PRRX1 TSC1 F3 PHF2 FOXQ1 PANX1 PVALB NKX6-1 MEGF11 ADCY1 XRCC4 PCDH10 IFT88 FGF8 LEP ACAN NPTX1 S1PR2 TRIOBP TSC2 SEPTIN7
HOXB6 KCNQ4 DUSP1 ALX1 TERC CRB1 LARP7 EBF1 MAP3K12 HEXA ENAH FBXL5 CHRNA1 VWA1 ADAM10 ATP13A2 GLI3 IFT27 CNR1 CNTN1 BOC TBX10 FOXP2 HMX2 BCKDK
FKRP LAMC3 FOXO6 PAX6 FGF7 SEMA3F RAB23 MTTP RPS6KA3 DAB2IP SLX4 FLT1 BDNF CGA CXCR4 ABL1 PIKFYVE AGTR1 RET NDN TFAP2A ADGRG6 CDH2 GRHL2 PTPRQ
CCND2 CLDN14 H2BC11 SMARCAL1 POU4F1 LLGL1 SHANK2 FBXO2 MGAT1 ACHE CHAT CSTB PARP10 KCNJ6 PDGFB TULP1 ROR2 EGR3 EDNRA HSD17B7 STK11 AKT1 PLAGL1 NR6A1 NFASC
AP4E1 CACNA2D2 CYFIP1 ATP8B1 APC PAFAH1B1 ESPN SH2D3C HSPG2 TMEM107 VEGFB PDE4B DACT1 AKT3 SPART IL1B PRSS12 LGR4 EPM2A FAT4 NEFL BCAN PLPPR4 ABCD2 TPH2
KCNQ3 MARCKSL1 MYCBP2 CPLX2 ARHGAP5 HOXB5 EPHB2 AGTPBP1 KCNQ1 MAPK8IP3 SEMA3E NLGN3 LOXHD1 ADGRG1 GPR37L1 TOP2B SLC31A1 MAP2 SALL4 ADAM22 MAP1B PDYN VAC14 MTMR2 SIL1
FLRT3 TULP3 ARF4 GRXCR1 NME7 STEEP1 RB1 SYNE4 FOXC1 SPTBN1 ROBO2 SMARCC1 CABP4 KIRREL3 PCSK6 INPP5E DPH3 SMAD9 CALR CBLN1 OPN1SW NEU1 SLC6A6 PRF1 PLXNA2
ATRN MTERF4 DNAH5 NR4A2 ARTN B2M CHRM1 CPAP CALCB GDF7 ODAD2 FOXH1 EPHB3 SHC1 SYDE1 CNGA3 PIP5K1C AK7 GAL KY XBP1 CDK5RAP2 CCDC40 RTTN TOR1A
TCF4 FOXA2 CHN2 LMO4 ARHGAP35 OR10A4 JAM3 GSDME CNTN4 GNPAT FYN MSI1 NRP1 FOXI1 KALRN OR8A1 RXRA TRIM2 GCM2 BMPR1A MTHFR RGN ZFP36L1 MESP1 OLIG2
SLC17A7 GJC2 SYN1 SEZ6 INTU MSGN1 TENM4 TLR3 ALDH5A1 NRXN3 ITGA6 ABL2 AFDN GRIN2C FRMPD4 OTX1 DLX1 GHRH CCDC57 ZIC5 ADH7 E2F1 CPEB4 EIF4H STRC
CLOCK PLCB1 SYN2 IGF2R NOVA1 LPIN1 MKLN1 ITGA8 SLC1A2 RPL27A GPSM2 CRKL DMD EPHA7 TNIK DYNC1LI1 HCN4 AKAP13 RPE65 CNBP UNC5D EPG5 CHGB PLXNA1 CACNA1A
NOTCH3 ZBTB14 KEL RAD51D SYNJ2 NPTXR LPAR5 PMP22 HMBS PTPRA NEIL3 CP TAL2 CCNF IPMK DLL3 NMNAT2 GPR34 MAPK7 PTK2 KIAA0586 DEAF1 ASS1 AP4B1 FGF3
DZIP1 ERF ATMIN CROCC DBX1 GPX1 CADPS2 FA2H SCUBE1 UBE3A GNB3 CD247 NTRK1 CNTFR THRB TERT CFH KLK6 CHN1 CHRD FZD9 NPY1R SEC24B LRP2 UGT8
GBX1 AGTR2 SEMA4C SAXO6 DEDD UBE3B SLC1A1 TTPA HOXB2 TDO2 BRCA1 SEMA5B VAV2 EMX1 MAPK8IP2 ATP11A RP1 DNMT3L PLEC ERBB3 ALS2 USP9X CELSR2 CBS LIG4
PDGFRA SMPD1 KHDRBS1 CD81 ARHGEF9 IHH MYO6 ALG10 NEO1 KIFAP3 B4GALT2 ASIC2 ITGB1 AFF1 DNAJC6 GDI1 PTPN11 SOX3 OPA1 EN2 AMN CASP3 MMP3 CACNA1D MKS1
EFNB1 SRGAP2 SEMA6A SOD2 SLC26A5 COL13A1 MAOA AP3B1 ST8SIA2 HAX1 NEFH OTOF ATP1B2 CDKN2C CASP2 DCX STK36 LHX8 DCC NXNL1 DLG5 OVOL2 HMX3 SLC5A3 DOCK3
ANP32B LMX1B IFT172 GPR85 CCM2 CNTF IL6 CCDC66 EYA1 FUS ELAVL4 ITGAV PTPRF TTC21B PARL SOCS7 FGD4 FES NPAS3 ZNF365 SYNPO CHRNA4 ROBO4 NPHP4 AK8
GATA3 WDR19 ARNT PITPNA NODAL BMP2 MPP4 FOXD1 PEG3 FRZB JAG1 SALL1 GJB1 GIT1 PINK1 PXDN

Link: http://www.informatics.jax.org/searches/Phat.cgi?id=MP:0003632
